# Paroxysmal dyspnea

Organism: Homo sapiens
Source: Human Phenotype Ontology gene annotations

A sudden attack of dyspnea that occurs while the affected person is at rest.

Genes with this phenotype in their diseases (21):
- SMAD4 (SMAD family member 4): Familial thoracic aortic aneurysm and aortic dissection (ORPHA:91387, frequent)
- MYH11 (myosin heavy chain 11): Familial aortic dissection (ORPHA:229, frequent); Familial thoracic aortic aneurysm and aortic dissection (ORPHA:91387, frequent)
- LOX (lysyl oxidase): Familial thoracic aortic aneurysm and aortic dissection (ORPHA:91387, frequent)
- ACTA2 (actin alpha 2, smooth muscle): Familial thoracic aortic aneurysm and aortic dissection (ORPHA:91387, frequent)
- FBN1 (fibrillin 1): Familial thoracic aortic aneurysm and aortic dissection (ORPHA:91387, frequent)
- HEY2 (hes related family bHLH transcription factor with YRPW motif 2): Familial thoracic aortic aneurysm and aortic dissection (ORPHA:91387, frequent)
- ELN (elastin): Familial thoracic aortic aneurysm and aortic dissection (ORPHA:91387, frequent)
- EFEMP2 (EGF-like fibulin extracellular matrix protein 2): Familial thoracic aortic aneurysm and aortic dissection (ORPHA:91387, frequent)
- TGFB2 (transforming growth factor beta 2): Familial thoracic aortic aneurysm and aortic dissection (ORPHA:91387, frequent)
- TGFB3 (transforming growth factor beta 3): Familial thoracic aortic aneurysm and aortic dissection (ORPHA:91387, frequent)
- MAT2A (methionine adenosyltransferase 2A): Familial thoracic aortic aneurysm and aortic dissection (ORPHA:91387, frequent)
- TGFBR1 (transforming growth factor beta receptor 1): Familial thoracic aortic aneurysm and aortic dissection (ORPHA:91387, frequent)
- MFAP5 (microfibril associated protein 5): Familial thoracic aortic aneurysm and aortic dissection (ORPHA:91387, frequent)
- THSD4 (thrombospondin type 1 domain containing 4): Familial thoracic aortic aneurysm and aortic dissection (ORPHA:91387, frequent)
- FOXE3 (forkhead box E3): Familial thoracic aortic aneurysm and aortic dissection (ORPHA:91387, frequent)
- SMAD3 (SMAD family member 3): Familial thoracic aortic aneurysm and aortic dissection (ORPHA:91387, frequent)
- TGFBR2 (transforming growth factor beta receptor 2): Familial thoracic aortic aneurysm and aortic dissection (ORPHA:91387, frequent)
- MYLK (myosin light chain kinase): Familial thoracic aortic aneurysm and aortic dissection (ORPHA:91387, frequent)
- GTPBP3 (GTP binding protein 3, mitochondrial): Combined oxidative phosphorylation defect type 23 (ORPHA:444013, occasional)
- SMAD2 (SMAD family member 2): Familial thoracic aortic aneurysm and aortic dissection (ORPHA:91387, frequent)
- PRKG1 (protein kinase cGMP-dependent 1): Familial thoracic aortic aneurysm and aortic dissection (ORPHA:91387, frequent)

Identifier: HP:0012763
Synonyms: Paroxysmal dyspnoea
Parent terms: is a Dyspnea
